Organism: Homo sapiens
Source: ChEA3 tissue library, colon
Content: genes co-expressed with the factor in samples of this tissue

Co-expressed genes (300):
PPP2R3A, TACC2, FBXO32, PDE3A, PARD3B, TRPM6, SEMA3C, PBX1, MYLK, KCNMA1, HNMT, PPP1R12B, ANO5, RNF150, DMD, FOXP2, PTCHD1, NEXMIF, LARGE1, LAMA1, PER3, PRUNE2, SORBS1, BMP3, PDZRN4,
GAB1, SVIL, PDE5A, ANTXR2, LPP, LMO3, MAB21L2, PDE3B, DIXDC1, MXI1, FYCO1, FGFR2, SCN7A, PGM5, MYOCD, C3orf70, ATP1A2, ANGPTL1, SLMAP, CAMK2G, ADCY5, PRKAA2, PEG3, PDZRN3, EPHA6,
GHR, MYH11, SETBP1, UBL3, PJA2, ACACB, CLDN8, SMIM14, GRAMD2B, NADK2, C1orf21, MYOM1, PRDM6, DPP6, TGFBR3, QPRT, CSRP1, CAB39L, NECAB1, PLN, SPON1, SYTL2, ABCA1, SLC26A2, HLF,
FGD6, CNN1, TACC1, AMACR, HOXA13, RSPO2, TBC1D1, ACTG2, CASQ2, EPHA7, SYNM, LONRF2, RAB23, OSBPL1A, SLC36A1, METTL24, CAMK2D, RHOU, SYNPO2, TNS1, NPTX1, ANK3, DES, HCFC2, ANK2,
GSN, FOXP1, CHD9, NRXN3, CA1, HSPB8, LRIG1, PIK3R1, EEF2K, BNC2, PGR, CIPC, ZNF662, MAMDC2, PPARGC1A, NR5A2, AFF1, SH3D19, ARHGAP6, KIAA0408, STARD13, PPP1R12A, LGR4, TRAK2, CACNA1C,
PID1, REEP3, HEPH, SH3BGRL2, SECISBP2L, LMBRD2, NEDD4L, FBXO25, ASB5, PTPRR, NT5DC3, USP54, STON1, AKAP19, EPS8, PRKAB2, RNF180, KIF13A, ABCA8, SNX4, MIER1, EPB41L4B, B3GALT1, SGK2, FMO5,
FILIP1, RYR3, CPXM2, CTNNA3, RIMKLA, RERG, PPP1CB, AKAP6, CACNA2D1, SYTL4, UGP2, PTPN21, HIPK3, IYD, RYR2, RABGAP1, NFIA, RBFOX3, MTM1, OR51E2, TACR2, TAGLN, CHRDL1, CDH17, SPAG16,
SLC60A1, FZD5, APPL2, NBR1, SLC35A3, FCHO2, TMCC3, INSR, TPM1, SLC19A3, SYDE2, B4GALT4, LRRFIP2, FGD4, GNE, HEPACAM2, CKB, CPED1, CACNB2, ACOT13, ATP2B4, GABRA2, PAG1, RAB9B, KMT5B,
GUCY1A1, LDB3, MYO9A, PDLIM3, PRELP, FAM114A1, LANCL3, ABCC6P2, MEIS1, OCLN, PCMTD1, DCHS2, HHLA2, DSTN, PPP1R3B, KANK2, ACOX2, LRRN2, KIF16B, LMOD1, PTGIS, RETREG1, AOC3, NUDT12, SLC26A3,
GALNT17, SLC8A1, MAPK4, ZNF652, SORCS1, VIL1, TSPAN6, CES1, GPA33, CCBE1, ATE1, SCAPER, ERBB3, ZNF395, DDR2, GUCY2C, HAVCR1, VLDLR, GTF2A1L, KIAA1217, MAOA, PDCD4, ISX, CALCOCO2, XK,
LIPH, ZEB1, TMEM45B, AKAP7, AK4, PYGO1, ARHGEF26, NIBAN1, NOVA1, LIMA1, CPA6, MSRB3, ZNF181, PALLD, P2RY1, TEF, CDH19, NR3C2, NET1, PRKG1, ABCA6, PTGER3, LRRC1, KCNMB1, ZNF350,
PCSK7, AHNAK, DENND4C, C2orf72, ZNF254, TDP2, LRCH2, COL21A1, SLAIN2, USP53, CNST, STARD9, PKDCC, EIF4EBP2, TTC23, HNF4A, RBMS3, AMOTL1, KDM4C, TRIQK, GALM, TCEAL2, LRRC31, TSHZ1, PRELID2

Transcription factor: THRB (thyroid hormone receptor beta)
